Organism: Homo sapiens
Source: Gene Ontology annotations
Aspect: biological process
Evidence codes: IDA direct assay; IEA electronic annotation; IMP mutant phenotype; ISS sequence or structural similarity

Genes annotated directly (6):
- NKAP (NFKB activating protein): involved in, IMP PMID:19409814
- GLI3 (GLI family zinc finger 3): involved in, ISS; IEA
- PNP (purine nucleoside phosphorylase): acts upstream of or within, IDA PMID:16964310
- SHH (sonic hedgehog signaling molecule): involved in, ISS; IEA
- RHOA (ras homolog family member A): involved in, IEA
- IHH (Indian hedgehog signaling molecule): involved in, ISS; IEA

Further genes annotated to more specific terms (37):
IL18, BRD4, HLA-DRA, LILRB4, ANXA1, KLHL25, AP3B1, CD80, NCKAP1L, BRD2, TGFBR2, IL12B, MIR21, RARA, MALT1, ZBTB16, IL12RB1, PRKCZ, SOCS1, HLA-DRB1, SOCS5, IL23A, RUNX1, TNFSF4, IL23R,
RUNX3, FOXP3, EP300, ZBTB7B, CD86, OPA1, NLRP3, CBFB, NFKBIZ, GPR65, NFKBID, CCL19

GO term: positive regulation of alpha-beta T cell differentiation
Any process that activates or increases the frequency, rate or extent of alpha-beta T cell differentiation.
Identifier: GO:0046638
Synonyms: positive regulation of alpha-beta T lymphocyte differentiation; positive regulation of alpha-beta T-cell differentiation; positive regulation of alpha-beta T-lymphocyte differentiation; up regulation of alpha-beta T cell differentiation; up-regulation of alpha-beta T cell differentiation; upregulation of alpha-beta T cell differentiation
Parent terms: is a positive regulation of T cell differentiation; is a positive regulation of alpha-beta T cell activation; is a regulation of alpha-beta T cell differentiation
Regulates: positively regulates alpha-beta T cell differentiation
Child terms with annotated genes: positive regulation of CD4-positive, alpha-beta T cell differentiation (31); positive regulation of CD8-positive, alpha-beta T cell differentiation (5); positive regulation of NK T cell differentiation (2)
